Gene set: vesicle fusion (GO:0006906)
Species: Drosophila melanogaster
Database: FlyEnrichr library GO Biological Process GeneRIF
Set type: genes linked to the term through PubMed papers that mention both

Genes (16):
spz3, pix, Ykt6, Rop, atl, Syt1, scrib, 192347, cpx, Syb, cac, Rab14, Nrx-1, foxo, Thor, Klp98A
